Organism: Homo sapiens
Source: ChEA3 tissue library, other lower GI
Content: genes co-expressed with the factor in samples of this tissue

Co-expressed genes (300):
UGCG, SGMS1, CYRIB, DTX3L, CDK17, CYBB, RAP1B, RDH10, USP38, CD47, APOL6, PCGF5, ZC3H12C, AGFG1, CEMIP2, VCPIP1, RPS6KA3, GPRIN3, PPP1R15B, GNA13, BACH1, HECA, EDEM3, IKZF1, PROS1,
ACTR3, PICALM, RNF149, MCL1, RNF19A, NEK7, USP12, SERINC1, SSH2, P2RY13, RAPGEF5, AHR, DDX60, YPEL2, PGM2, MRC1, CPD, KDM7A, PIK3CG, FOXN2, PARP9, RAP2A, GIMAP8, STAT1, FYB1,
DNAJC3, KBTBD2, UBR2, KIF5B, MFSD1, VAPA, SKIL, ST8SIA4, WASHC4, BCL2, CDV3, CYTIP, PTPRC, MCTP1, KLF3, GAB3, LBR, SH3GLB1, CPEB4, PIK3CA, LNPEP, TLR1, PCNX1, MAPK14, PLOD2,
PRKCB, SNX2, RGS18, ERBIN, ARHGAP12, RAB8B, STEAP2, TRAPPC8, CREBL2, AOAH, TNFAIP8, BIN2, PARP14, ZBTB34, FEM1B, ATP11B, SMCHD1, AFF1, IBTK, FLT1, ETS1, FGD6, SLK, MS4A4A, CNOT6L,
USP15, GIMAP4, RASA2, CAB39, FBXL5, C1GALT1, SDCBP, ITGA2, C9orf72, RNF145, TEK, STK38L, EEIG2, ROCK2, PROX1, TBL1XR1, MARCHF1, ARFGEF1, GFPT1, LRRK2, MS4A7, LIN7C, NR3C1, HPS3, DOCK8,
JAK2, RAPGEF6, VCAM1, AGTPBP1, MAP3K2, HIPK3, MCMBP, YWHAZ, APAF1, SLC35F5, IFNAR1, CHUK, WTAP, GPR34, EVI2B, ARHGEF6, DENND4C, DOCK10, CSGALNACT1, RB1CC1, DOCK4, RNF217, NFKBIZ, IL13RA1, MPP7,
ARFGEF2, MBNL3, PANK3, DENND4A, RRAS2, UBA6, PDP1, DOCK2, TOMM70, MTMR6, FLI1, NFE2L3, CCDC50, TMED5, YOD1, ITPR1, AGO4, TGFBR1, MS4A6A, TBK1, ABI1, SLC38A1, RNF13, PTBP3, PJA2,
HIPK1, RP2, RIGI, BNIP2, MORC3, ARPC5, PLXDC2, ITCH, SNX13, SNX25, RABGGTB, OTULIN, CYLD, IPMK, CHD1, SCYL2, MBNL1, FCHSD2, ERO1A, FBXL3, CD69, SEL1L, ACAP2, ENDOD1, YES1,
ABCB10, SACK1B, HYCC1, TAGAP, ETNK1, OPA1, FAM135A, BCL2L11, MAN1A1, TBC1D12, GNB4, MED13, STAG2, PPP4R3A, YME1L1, BLTP3B, GIMAP6, SEPTIN10, ATP8B4, KITLG, DCUN1D1, NCOA7, TRPM7, BZW1, SLMAP,
TM9SF2, TDRD7, SKAP2, PIK3CB, SNTB1, AGPS, STX7, ITPRID2, MGAT4A, ARFGEF3, CDKN1B, PTPRE, BCL11B, CALM2, CMPK2, ATP13A3, ARHGAP5, FBXO30, UBE2W, DENND11, TMEM245, SOS2, HHEX, CMAHP, TPP2,
RMND5A, CYRIA, GAREM1, SLC30A1, B2M, NRAS, ARL5A, RICTOR, RAPH1, NT5C3A, CTNNB1, FCHO2, NCKAP1, STRN, ABHD13, DMXL1, UBR1, BRWD3, CCR2, PPM1A, RASSF5, BIVM-ERCC5, SETD3, RGPD8, CMKLR1,
INSIG2, KPNA4, EGLN1, NBN, BTBD10, IFIT5, TBC1D9, ATE1, ATG5, LPP, UBE2D3, DDX3X, PRKAA1, HNRNPLL, OSGIN2, WWP1, SPAG9, DOP1A, SUCO, MMD, CD86, MEGF9, TGFBR2, VMP1, TMED7

Transcription factor: PLSCR1 (phospholipid scramblase 1)
